Gene list: hsa-miR-4637
Species: Homo sapiens
Database: Harmonizome dataset TargetScan Predicted Conserved microRNA Targets
Link: http://www.targetscan.org/cgi-bin/targetscan/vert_70/targetscan.cgi?mirg=hsa-miR-4637
Set type: microRNA
Association: target gene-microRNA associations predicted using conserved miRNA seed sequences
Measurement: association by computational motif search

Genes (103):
- RBBP6 (RB binding protein 6, ubiquitin ligase)
- PLEKHG1 (pleckstrin homology and RhoGEF domain containing G1)
- TRMT6 (tRNA methyltransferase 6 non-catalytic subunit)
- ELOC (elongin C)
- PGRMC1 (progesterone receptor membrane component 1)
- ATG7 (autophagy related 7)
- THBS1 (thrombospondin 1)
- HIPK3 (homeodomain interacting protein kinase 3)
- DHX40 (DEAH-box helicase 40)
- TNK2 (tyrosine kinase non receptor 2)
- MINDY2 (MINDY lysine 48 deubiquitinase 2)
- ARHGEF7 (Rho guanine nucleotide exchange factor 7)
- TMEM154 (transmembrane protein 154)
- PTPRN (protein tyrosine phosphatase receptor type N)
- UBE2V2 (ubiquitin conjugating enzyme E2 V2)
- TMOD2 (tropomodulin 2)
- IRF2BPL (interferon regulatory factor 2 binding protein like)
- CHRDL1 (chordin like 1)
- BTG3 (BTG anti-proliferation factor 3)
- ITGAV (integrin subunit alpha V)
- RARB (retinoic acid receptor beta)
- MYT1 (myelin transcription factor 1)
- FOS (Fos proto-oncogene, AP-1 transcription factor subunit)
- HNRNPF (heterogeneous nuclear ribonucleoprotein F)
- FOXP2 (forkhead box P2)
- MAP2 (microtubule associated protein 2)
- CEBPG (CCAAT enhancer binding protein gamma)
- SAMD4A (sterile alpha motif domain containing 4A)
- XPO1 (exportin 1)
- ATRN (attractin)
- KIF1A (kinesin family member 1A)
- HNRNPH1 (heterogeneous nuclear ribonucleoprotein H1)
- ACADSB (acyl-CoA dehydrogenase short/branched chain)
- ZBTB11 (zinc finger and BTB domain containing 11)
- ARL4A (ARF like GTPase 4A)
- FBN1 (fibrillin 1)
- AKIRIN2 (akirin 2)
- HNRNPA1 (heterogeneous nuclear ribonucleoprotein A1)
- HNRNPH2 (heterogeneous nuclear ribonucleoprotein H2)
- RPRD1B (regulation of nuclear pre-mRNA domain containing 1B)
- PATZ1 (POZ/BTB and AT hook containing zinc finger 1)
- RPL36A-HNRNPH2 (RPL36A-HNRNPH2 readthrough)
- FAT3 (FAT atypical cadherin 3)
- UBN2 (ubinuclein 2)
- STK35 (serine/threonine kinase 35)
- PI4KB (phosphatidylinositol 4-kinase beta)
- CDC50A (cell division cycle 50 P4-ATPase accessory subunit A)
- SLC5A3 (solute carrier family 5 member 3)
- FAM8A1 (family with sequence similarity 8 member A1)
- FGF7 (fibroblast growth factor 7)
- CNR1 (cannabinoid receptor 1)
- TXLNG (taxilin gamma)
- TMEM39A (transmembrane protein 39A)
- PAK4 (p21 (RAC1) activated kinase 4)
- CREB3L1 (cAMP responsive element binding protein 3 like 1)
- PITX2 (paired like homeodomain 2)
- HOXC9 (homeobox C9)
- TENM1 (teneurin transmembrane protein 1)
- AEBP2 (AE binding protein 2)
- HIPK1 (homeodomain interacting protein kinase 1)
- ASH1L (ASH1 like histone lysine methyltransferase)
- TUSC3 (tumor suppressor candidate 3)
- NF1 (neurofibromin 1)
- ABHD5 (abhydrolase domain containing 5, lysophosphatidic acid acyltransferase)
- PAPOLA (poly(A) polymerase alpha)
- TLK2 (tousled like kinase 2)
- PDIK1L (PDLIM1 interacting kinase 1 like)
- BDNF (brain derived neurotrophic factor)
- ARHGAP35 (Rho GTPase activating protein 35)
- ARL4C (ARF like GTPase 4C)
- TOX (thymocyte selection associated high mobility group box)
- MYPOP (Myb related transcription factor, partner of profilin)
- TSC22D3 (TSC22 domain family member 3)
- RPS6KA3 (ribosomal protein S6 kinase A3)
- CHD9 (chromodomain helicase DNA binding protein 9)
- H3-3B (H3.3 histone B)
- ST8SIA4 (ST8 alpha-N-acetyl-neuraminide alpha-2,8-sialyltransferase 4)
- SELENOT (selenoprotein T)
- LAMTOR3 (late endosomal/lysosomal adaptor, MAPK and MTOR activator 3)
- IL6ST (interleukin 6 cytokine family signal transducer)
- USP9X (ubiquitin specific peptidase 9 X-linked)
- TOR1AIP2 (torsin 1A interacting protein 2)
- TM9SF3 (transmembrane 9 superfamily member 3)
- MYEF2 (myelin expression factor 2)
- GPT2 (glutamic--pyruvic transaminase 2)
- TLL1 (tolloid like 1)
- LPP (LIM domain containing preferred translocation partner in lipoma)
- SYNC (syncoilin, intermediate filament protein)
- TFRC (transferrin receptor)
- BCL2 (BCL2 apoptosis regulator)
- RUSF1 (RUS family member 1)
- SHANK2 (SH3 and multiple ankyrin repeat domains 2)
- MBNL3 (muscleblind like splicing regulator 3)
- RBBP4 (RB binding protein 4, chromatin remodeling factor)
- TASOR (transcription activation suppressor)
- PTGR3 (prostaglandin reductase 3)
- KIF3A (kinesin family member 3A)
- NFIA (nuclear factor I A)
- TMEM245 (transmembrane protein 245)
- SRGAP3 (SLIT-ROBO Rho GTPase activating protein 3)
- PTAR1 (protein prenyltransferase alpha subunit repeat containing 1)
- DCAF10 (DDB1 and CUL4 associated factor 10)
- RIMS4 (regulating synaptic membrane exocytosis 4)
